769P KIDNEY TenPx25
Homo sapiens, Enrichr library CCLE Proteomics 2020

Set type: proteins with high abundance in a cell line or tissue by mass spectrometry
Resource: https://portals.broadinstitute.org/ccle

Genes (552):
ABCB11, ABCC2, ABCC3, ABCC4, ABCC8, ABLIM1, ABTB1, ACBD5, ACKR2, ACLY, ACOT9, ACOX2, ACSF3, ACSL4, ADAMTS15, ADGRG6, AHNAK2, AK5, AKAP12, ALCAM, ALDH16A1, ALDH2, ALDH3B1, ALG3, ALOX5,
ALPK1, AMACR, AMDHD2, ANKRD2, ANKRD52, ANKS3, ANXA13, ANXA3, AP2A2, APOL6, AREG, ARHGAP10, ARHGAP26, ARHGAP27, ARHGEF10, ARHGEF28, ARHGEF5, ARL4C, ARL8A, ARRDC3, ARSL, ASB13, ASPH, ASPHD1, ATP10D,
ATP1A2, ATP5MC2, ATP6V0C, ATP6V0D1, AXL, B4GALNT3, BASP1, BFAR, BHLHE22, BICC1, BMP2K, BTBD10, C19orf44, C6orf136, CA12, CA2, CACNA1C, CACNA2D2, CAMKK1, CAPN2, CAPNS1, CARD10, CARMIL1, CASK, CCDC154,
CCDC9B, CD151, CDC123, CDH6, CDKN2AIP, CDO1, CES2, CFLAR, CGNL1, CHAC1, CHST11, CHST3, CLDN2, CLDN4, CLRN3, CLSTN2, CLTA, CMTM4, CNDP2, CNEP1R1, CNIH4, CNOT12, CNOT6, COA8, COBLL1,
COQ10A, COQ10B, COQ9, CORO2B, CP, CPEB2, CPEB3, CRY1, CRYZ, CTNND2, CTSO, CXADR, CYB5R3, CYBA, CYP4V2, DALRD3, DAPL1, DCAF8, DCBLD2, DCDC2, DCTN5, DDIT4, DDX43, DECR2, DEF8,
DERA, DGKH, DHRSX, DIRAS2, DKK3, DLG1, DMAC1, DMGDH, DMTN, DNAJC13, DNM2, DNM3, DOP1B, DPP4, DPYSL3, DRAM2, DSE, DUS4L, EARS2, ECHDC1, ECHDC2, ECI2, EHHADH, ENDOV, ENOSF1,
ENTPD3, EPHA10, EPHA7, EPHB2, EPS8, EPS8L2, EREG, ESRRB, EVA1B, EXOC3L4, FARP1, FAS, FAT3, FCHO2, FGB, FGD4, FGD6, FGF2, FGFR4, FGFRL1, FHIP1A, FHIP2B, FIGN, FKBP1B, FLOT1,
FLOT2, FMNL2, FOLR1, FOXC2, FRMD4A, FRY, FRYL, FUOM, GAL3ST1, GALNT14, GAS2L3, GCNT3, GGT1, GLDC, GLIS3, GNG12, GNL2, GPD1, GPR108, GPRC5C, GRIA1, GUCD1, GULP1, H1-6, HACD1,
HARS2, HAVCR1, HGD, HKDC1, HNF1B, HOGA1, HOMER3, HSDL2, HSP90AA4P, HSPA4L, ID4, IFNAR2, IGFN1, IL4R, IMPA2, IQCE, IRAK2, IRF5, IRX5, ISOC2, ITGA3, ITGAV, ITGB1, ITM2B, ITPR3,
ITSN1, JCAD, KANK1, KCNMA1, KCP, KIAA0753, KIF21A, KLHL14, KLHL25, LACTB2, LAMA5, LAPTM4B, LATS2, LGALS2, LGR4, LIAT1, LNPEP, LPP, LRCH1, LRP2, LRRC41, LRRC8E, LRRN1, LTBR, LXN,
LYRM1, MAB21L1, MACF1, MACROD2, MAMLD1, MAP3K21, MAP3K5, MAP9, MARK4, MCU, MDM4, MEIOC, MET, MFHAS1, MFSD8, MGAT4B, MGLL, MGST1, MGST3, MICU1, MICU2, MIPEP, MMAA, MMP13, MPPE1,
MRPS10, MTCL1, MTERF2, MTFR1, MTMR2, MTX3, MVP, MYBPH, MYH9, MYL3, MYL6, MYO1C, MYO1E, MYRF, NAV3, NBEAL1, NCS1, NDOR1, NDST1, NHS, NIBAN1, NID1, NIPA2, NIPSNAP1, NLGN1,
NLRP1, NOP53, NPC1L1, NPEPL1, NR2F2, NSUN7, NTNG1, NUDT9, OCIAD2, OGDHL, OGFRL1, OGG1, PARD3, PARP4, PATJ, PCCA, PCCB, PCED1B, PCLO, PCMTD1, PDC, PDGFD, PDLIM7, PDSS1, PDZD11,
PDZK1, PFKFB3, PFKP, PHLPP2, PIGB, PITPNM1, PITPNM3, PKP4, PLAA, PLCB4, PLCD3, PLEKHA1, PLEKHA5, PLEKHA6, PLK4, PLPP1, PLS1, PMEPA1, PNMA2, POP1, PPOX, PPP1R1A, PPP1R26, PPP1R37, PPP2CB,
PPP2R3A, PRKAA2, PRKCA, PRKCG, PRKX, PTCD2, PTCD3, PTER, PTOV1, PTPN13, PTPN14, PTPN3, PTPRE, QTGAL, RAB11FIP5, RAB29, RAD51C, RALGPS2, RARRES2, RASAL2, RASSF4, RASSF6, RASSF7, RASSF8, RBCK1,
RBM47, RBPMS, RCN1, RDH10, RELN, RETSAT, REX1BD, RFNG, RGS17, RGS20, RHOF, RHPN2, RIDA, RIMKLB, RIN1, RIPOR1, RNF128, RNF5, RPF2, RPGRIP1L, RPL22L1, RPL26L1, RRAD, RRS1, RTKN,
RTL1, RTL6, RUFY1, S100A10, S100A16, S100A2, S100A3, SACK1G, SDAD1, SDHAF4, SELENOI, SEMA5A, SEMA6A, SGSM1, SH2D3C, SH2D4A, SH2D5, SH3BP2, SH3RF1, SH3RF3, SH3TC1, SHANK1, SHANK2, SHB, SHISA2,
SIRT5, SKOR1, SLC12A5, SLC16A4, SLC1A6, SLC22A5, SLC25A30, SLC2A2, SLC30A1, SLC35B3, SLC35F6, SLC38A9, SLC39A1, SLC39A13, SLC39A8, SLC3A1, SLC4A11, SLC4A2, SLC4A4, SLC75A1, SLC7A1, SLC9D1, SLCO4A1, SMAD3, SMPDL3A,
SMYD2, SNX10, SNX29, SNX7, SNX9, SOCS6, SPATS2L, SPOCK1, SPP1, SQOR, SRC, SRFBP1, SRGAP1, SSH3, STAT1, STAU2, STXBP4, SYNE1, SYNPO, SYT13, SYTL3, TCIRG1, TCN2, TDRP, TESC,
TGFA, TINAGL1, TJP2, TLCD4, TMCO1, TMEM102, TMEM143, TMEM14C, TMEM163, TMEM208, TMEM223, TMTC4, TNFRSF12A, TNFSF10, TNNT2, TNS1, TP53BP2, TPGS1, TRAM1, TRIM38, TRIM55, TRIM6-TRIM34, TRIM67, TRIOBP, TRMT61B,
TRUB1, TSNARE1, TSPAN4, TTC7A, TUBA8, TULP4, TUSC1, TYMP, TYRO3, UACA, UBAP1, UGDH, UGT1A10, UGT1A3, UGT1A6, UPK1B, UQCC1, UQCC2, UQCRH, USH1C, USP31, USP43, UTRN, UXS1, VAV3,
VCAN, VEGFA, VLDLR, VPS35, VPS9D1, VWA8, WDFY3, WDR47, WDR55, WHAMM, WWC1, YTHDF3, ZBTB18, ZBTB20, ZDHHC16, ZDHHC7, ZFP36L1, ZHX2, ZNF274, ZNF33A, ZNF480, ZNF587B, ZNF594, ZNF623, ZNF692,
ZNF697, ZNF770
